# intestine smooth muscle contraction (GO:0014827)

Organism: Mus musculus
Source: miEAA, GO Annotations indirect mature

microRNAs (22):
mmu-miR-1187, mmu-miR-297b-3p, mmu-miR-466a-3p, mmu-miR-466a-5p, mmu-miR-466d-3p, mmu-miR-466d-5p, mmu-miR-466e-3p, mmu-miR-466e-5p, mmu-miR-466h-5p, mmu-miR-466i-5p, mmu-miR-466j, mmu-miR-466k, mmu-miR-466l-5p, mmu-miR-466m-5p, mmu-miR-466n-3p, mmu-miR-466n-5p, mmu-miR-466p-5p, mmu-miR-466q, mmu-miR-467g, mmu-miR-669f-3p, mmu-miR-669m-3p, mmu-miR-669m-5p
